Organism: Mus musculus (genes given as human orthologs)
Source: Harmonizome dataset Allen Brain Atlas Adult Mouse Brain Tissue Gene Expression Profiles
Set type: tissue
Association: gene-tissue associations by differential expression of gene across tissues
Measurement: gene expression by in situ hybridization

High expression (733):
ISG20L2, CPXCR1, KLB, ADD1, IGSF21, PDE7A, ADGRF1, GATA1, CLDN12, SLA, KCTD20, SEPTIN2, SEPHS1, ADNP, DLC1, KIAA1217, NMRAL1, FANCD2, YPEL1, TMEM238, FGF17, ARHGAP25, LDHC, EPHB6, CADM4,
HOXD4, SYCE2, MEFV, ST6GAL2, RGS11, CRISP1, COL12A1, RPL7L1, ALDH1B1, IMP4, KRT80, TEDC1, RYR2, REG4, SDK2, C8orf58, HS3ST2, BUB1B, GRIK3, TBR1, CCDC12, EPN2, TMEM63C, SCAMP5, CHSY3,
UBE2K, SLC17A4, CHIT1, NASP, PTGS1, FOXM1, NTAQ1, WNT10A, MDGA2, TAS2R10, ZDHHC9, CEP192, NT5C3A, MMP16, SFT2D1, B3GALT2, DYRK2, SLC25A34, RASAL1, SLC15A4, DOC2A, EIF4A1, TLE4, CCDC185, MBIP,
TBC1D24, OR8I2, SNUPN, LSM11, SLC39A2, RAI14, CPE, PI4KA, VHL, SSBP3, HIVEP1, GNG12, ROGDI, WASF3, HSPA4, FMN2, TMEM50A, POLR2F, ME3, NHLRC3, NDST1, SEPTIN7, SERINC2, CCN2, STMN1,
PRSS12, WDR12, TMEM74, CXCL12, NCOA3, RPRM, CORT, TEX10, CSGALNACT1, HNRNPLL, GPM6A, SLC1A2, PIANP, TCAF1, COL6A6, NCAPG2, NDUFB9, TM4SF5, GPR139, SGTB, DIP2B, CENPE, CDH11, OXLD1, MFN2,
TMEM52B, WDR47, DNASE1L3, HERC4, OTOA, RUBCN, OCEL1, NPTX1, PRNP, SNCA, SLC35F1, PTP4A1, BRME1, EID1, HK1, SLC25A13, CPLX3, SUB1, GALNT14, SLC22A25, KCNIP3, DKK1, BMP3, SNX13, PTK2,
SLC35F4, COL5A1, C1orf50, GPR82, FAM131B, SFMBT1, INPPL1, SLC25A53, YWHAE, CWC25, COMMD4, LENG9, SNAP25, PSMB10, NAA30, THSD7B, UNC13A, ACTR6, PEMT, PIP4K2C, SEC24D, WDCP, SLC6A18, WWOX, S100A6,
CWH43, COL4A4, TANC2, PCDHA12, STK32C, SYT7, AP2S1, USP34, RMDN1, CDC27, TMEM40, DYNLT5, PSMD2, CXCR4, PIGH, OR1L6, PRICKLE1, TSN, MADD, DCHS1, FAR1, DNAH14, CDK1, DCUN1D3, CDON,
SYNGR1, SYNGR4, ACYP1, UBN1, SPACA4, RNASEL, RNASE12, STK25, CSNK2A1, CLIC5, NOPCHAP1, NCALD, HPCAL4, EXOC7, MED11, ZNF488, TET2, ADRA1A, SAA2-SAA4, UAP1, EDC4, SLC30A5, NSD3, KAT7, EZH2,
LSP1, SATB2, EGLN3, CHIC2, AGRP, ZNF287, P4HA1, RELL1, HPSE2, GRK3, RUNX2, DACT1, SASH3, FBLN2, TMED1, GTF3C1, TPX2, HPRT1, SEPTIN12, CNRIP1, B3GAT1, ERN1, USP35, PIK3R1, PNRC1,
DERL2, MYL4, COL23A1, CNTN1, CDKL3, USF2, CCL5, ASAP2, AFG2A, PFKM, NEURL1B, NMT1, SSTR4, OR13C8, FAM124A, CACNA1D, FXYD7, UCHL1, CIC, LOC646862, NEDD9, LRFN2, OGFRL1, AHR, CCND2,
ALX4, JUP, PRRT3, CYB5A, ALG10, DKK3, AAMP, PPP2R1A, PCDHA5, SYN1, KHDRBS3, ATP6V0D1, LOC730159, CTC1, RNF133, SLCO1A2, DTWD2, DIXDC1, PPP3CB, CD22, SYNJ2, TP53INP1, WDR19, TTC9B, CFP,
HDAC4, RHOT2, PRSS35, TSGA10IP, OLFM1, PCDHB2, PCDHA6, RAPGEF1, KLHDC3, PPID, PSMD8, WDR1, SNAI3, PCDHA11, SULF2, MSL3, AKT3, PTPRU, SIM1, ATL1, PAK5, BACE1, ARF3, PCDHA9, ASB7,
ATP6V0C, WASF1, PLCL2, VPS35, SLC35B1, TSPAN32, KDM6B, STXBP2, PPFIA3, SYNJ1, CRKL, PPME1, CSMD1, RAB26, S1PR3, AFDN, CTCF, CDK13, ADAMTS18, TMTC2, MORC4, WNT16, MMP17, LUC7L3, PTGER3,
STARD6, KCNMB4, CEMIP2, SLC2A9, XPNPEP2, RTL6, SIRPA, MAP1B, SYT5, ASF1A, FAM163B, USP46, C8orf34, CHRNA5, SLC13A2, FMO2, FXYD5, GOLM2, CDC42BPG, PODN, PCLO, CENPH, FCHO2, GDF5, NDUFC2,
FZD6, FFAR3, HTATIP2, RNPEP, ARPC3, SRR, SH3GL3, C1GALT1C1, TSC2, ELP5, NAGS, EXOC1, PCDHA3, ANKRD27, CDIPT, NT5C, RBBP9, RTN3, LONP1, WFDC5, PUM1, SLC4A10, APBA2, TOP2A, GDPD4,
SLC6A13, JAM3, LYPD5, AMN1, ASAP1, LYPD8, KIAA0319, GMPR, ADGRL1, CCDC80, FCHSD1, RAB11B, RPTOR, E2F5, DTX4, DYNLL1, ESF1, ST3GAL1, IQCE, MCM3AP, SEMA5B, CD226, CCNY, NEIL2, RXFP2,
SLC39A11, ROS1, NFIB, CDH18, LEO1, PGC, TGFB1I1, ITSN2, FOSB, SLC30A2, CERCAM, TRIM44, TTK, FBXW4, HIP1R, RPL5, UXT, RAP2A, ORC4, MTPN, SAMD12, GUCY2D, STRN4, ATP2B4, ANKMY1,
SLC26A3, KCNG2, PCDHA13, PSD3, RRM2, YY1, SMAP1, GRM3, ABCB11, RBM17, MARS2, AGER, ACTG1, TMEM150A, CYFIP2, ORC6, MTMR6, NEB, GPC2, RAPH1, OR1Q1, ITGA7, PDAP1, ATP6AP2, SAMD8,
BORCS7, MYL6, NUDT3, NXPE4, DDX19B, CLCA4, MIXL1, PGAM5, TNPO2, CDK8, RNF24, CDCA2, FHL2, MAP3K10, STAM, ICA1, FPGS, CDH2, SNW1, CXXC5, CHRM4, ABT1, OTUD4, AHRR, HSPA2,
PGPEP1L, KLF13, ZNF655, TMPRSS7, VPS13A, VAMP2, AIPL1, LYZL4, NECAB3, SP8, RTL1, KCTD17, KIF20A, TANGO2, ARHGDIA, ATP23, SFXN3, MYRF, PCDHA4, ARHGAP23, ATP13A1, NLRP6, VPS45, BEX1, CLDND1,
TMEM178A, MOB1A, PHF14, EMC3, TMEM196, TSHR, KPNA7, DNTTIP1, RIBC2, PHYHIPL, CLCF1, GPR176, CD79B, GP1BB, RHOU, DOK5, TKTL1, KCNH7, MMP7, TCP1, TRUB2, WSB2, KLF14, FPR2, SCN2A,
CDC25C, ISM1, BRI3, JRKL, RPS6KA3, CIPC, SLC35F3, RMND5B, LANCL2, RNF10, SCARF2, ADCY1, ARNT2, IFNE, C1orf162, LIN7C, PEX7, GTPBP2, IGF1R, DLG2, ZNF365, ABCD1, G2E3, ABCB10, DSG3,
NAPA, MAP2K4, RANBP9, HNMT, LCP2, TMEM64, SLC50A1, IPO5, CHD3, LPO, GAMT, MBD3L1, CDH10, RWDD2B, TOLLIP, FRRS1L, CASP6, GAPVD1, ASIC2, WIPI2, GFRA2, ANKH, RGS20, GABRR2, NCAM2,
PDGFC, LYPD6, PDE1A, STRBP, DSC2, OC90, INSIG2, NCSTN, NUMBL, TMA7, IFFO2, ARHGEF39, PBLD, MB, DMRT1, PHACTR1, GRB2, MTERF2, NEUROG3, TTLL10, CRYM, RNF141, GPATCH11, RAB3B, TULP3,
SACK1B, GALNT18, BRINP2, ALDH3B1, KLHL20, BMERB1, ANXA7, NPTX2, ST3GAL5, ZC3H12D, CDH13, MTDH, DPYS, PPP2R2C, KLF9, CALR3, OR2T6, ZMYND11, ABHD2, SLC35F5, STXBP3, PEX26, CHMP7, F11, CENPB,
SLC22A1, ARHGAP32, DLGAP4, MPEG1, MGA, ETV5, HNRNPAB, THBS2, TCTN3, TRIM40, TRMT61A, TMEM132A, SOX8, LTO1, CDK5R1, PHKA2, RNF186, DUSP7, KIFBP, CEP170B, PDE4A, ZBTB38, TNFAIP3, ADAM10, IRF6,
LILRB4, LY9, BRK1, FBXW9, GABRP, IDE, DNM1L, GRK6, LDHA, SLC30A10, TMEM121, PRKAG2, ARK2C, PUS7, SPATA13, USP7, FAM13C, ADRB1, LYAR, PPP6R1, TSPAN14, CD2BP2, TRAK2, PRKCE, CEBPD,
GREM2, H2BW2, SLC6A7, PDPK1, UBALD1, RAP1B, SPSB1, MPHOSPH9, STK40, NCK2, CEP89, PHRF1, FDX1, MPP7, OLR1, ARID3B, NFYA, PER1, FANCL, USP37, TENT2, SH2D4B, RAD18, LINGO1, MAP1LC3A,
MARK3, METTL9, DXO, TMPRSS11F, LSS, THBS4, NEUROD6, ADGRB3

Low expression (581):
C8B, HLCS, PLAC1, METTL21C, TMPRSS11D, DPY19L4, AFP, SLC41A3, GBP4, LDOC1, CCDC169-SOHLH2, OR13D1, TMEM219, ARHGAP9, NMU, EPHX1, CATSPERG, ANGPT2, LAX1, TMPRSS5, SLC27A2, LIAS, ICE2, IL2RB, SSC4D,
FRG1, KCTD19, SHMT2, RTL4, MGP, NID2, MSANTD1, RNASE6, SRGAP1, CD36, NAXE, CFAP43, COX18, KCNE2, PRELP, SDSL, COA4, GPC6, CD274, CCNO, IDO1, MLXIPL, ZNF175, AGMAT, TSTD1,
SNX27, ERCC6L, GLDN, GRHPR, PRRG4, CD19, CASTOR1, KPTN, RAB27A, DNAJC1, BMP6, RENBP, OCM, RAB17, STON1, PRR5, GP6, DDX60, FBXO44, ANKRD29, CLDN10, ANGPT1, SLAMF6, SNRK, DCPH1,
PARD3, GSTM4, AADAC, TEFM, GRAP2, GBP6, KANK2, RBPMS2, SEC16A, BTBD9, CYSLTR1, ABCC1, USP18, NSG1, HLX, CEP162, ATP8B2, CBR1, PTER, RPL12, SNRNP25, PDE6A, LSMEM1, RNF115, CUX2,
VAMP1, CCDC63, RILP, L3MBTL3, STOML2, OR52B2, TMCO4, IL10RB, RSPO4, TREML1, KERA, RAB43, TMEM207, TMEM38A, ATP6V1C1, SYNE1, CCDC54, AS3MT, KLRG2, MAP3K11, NOP53, GINS4, SLC35G1, UCN3, FRAT2,
DUSP13B, EIF3G, GPR157, ATP1A4, MIDEAS, DDRGK1, LCP1, CWC22, TCIM, COPZ2, LEMD2, CLCA1, FAT1, KRT8, LPAR3, SPRY1, BIRC7, ZBBX, EEF2KMT, MEPE, ICAM4, PDHA1, PLSCR3, ARL11, FBLN7,
FAM178B, TRIM31, UBE2F, RBBP8, SGCG, PDC, SCEL, PHKB, NOTO, INO80D, PRLR, GCAT, TPD52L2, DMC1, LIM2, FMN1, PEX6, CARD9, CFAP70, PGBDF, YIPF6, TANC1, TAF2, SLCO4A1, KARS1,
VARS2, MORN2, ABAT, FLII, GLP1R, HEATR5A, SHOX2, PTGIS, ARHGAP30, ZFP69, FKTN, TSPAN9, TRAF3IP3, DCDC2, C8orf82, UGT1A3, CFAP119, POC1B, HOXA5, PLA2G7, COX4I1, HPGD, PRMT7, GJA8, SLC52A2,
NFKBIE, DHRS9, LPIN3, CYSRT1, TRIM29, ITIH5, TIE1, CCKAR, FHL1, SPEF2, ARFIP1, APOE, FAM76B, SDR42E1, OR4M1, NLRP5, ASPH, GPR18, LRRIQ3, CLTA, S100A3, SDF4, SAMD4A, CPLANE1, ADPGK,
SPAG6, ATL3, TKFC, CCNE1, SDCBP2, BDKRB1, APOBR, NEU2, DOK7, MANSC4, CCDC136, LAMA1, TM4SF4, RPA2, SUOX, EIF4A2, CDH22, SLC26A2, PCGF5, NRG3, RBM47, NFAM1, GNAT3, ZNF467, SPATA21,
MAP3K14, RASIP1, ARSK, UNC119, ADGRG3, SMTNL2, AEBP1, IDH3G, TARM1, COL5A3, VWA1, PPM1L, PPP2R5D, CALML4, INPP5F, DSE, PNPLA3, ISLR, GFI1B, MANBA, PRDM16, PPCS, CBLC, UQCRC2, SCNN1A,
FGF1, ISOC1, IMP3, CSRP3, C1QL2, C5, MEDAG, MPO, PAPSS2, PLAAT3, APBB1, PATL2, PGAM1, HSD17B1, NYNRIN, SNX31, UEVLD, OR1N2, HGSNAT, BLOC1S5, HORMAD2, ANKRD16, CSAD, GCKR, NEK5,
SLC22A8, TMCC2, DPF3, LOC101928761, RND3, YOD1, GPLD1, NCR1, MPST, SLC4A3, FBF1, ABL1, SEC16B, VDR, PIPOX, ST6GALNAC4, IKBKB, ACCS, PFAS, RGL3, ABHD3, PHF1, AOAH, WDR5B, ZC3H12C,
BZW2, NCDN, PKD2L1, UBQLNL, PKP2, ITK, CUBN, STK33, CNTNAP2, PISD, TAFA5, HDAC8, MS4A6A, NEK4, ESS2, CCDC92, HAUS8, LMOD2, ABRAXAS2, SLC7A13, TAS2R42, ERBB2, OXNAD1, HES7, ORC3,
ZNF566, UBXN1, CFI, NME4, WDR46, PHACTR2, ATP5MC1, PPAT, NR2E3, RSPO3, KCNA2, MGARP, LAMB2, C12orf71, ZSWIM3, GPR171, USP8, FASTKD4, SPG7, RHOD, GABRA2, ZNHIT6, TRIM14, PSKH1, HTRA2,
NUAK2, SPTA1, SCFD2, UMOD, C3orf52, TTLL3, RANBP10, IL12RB2, RCAN3, EML3, CGNL1, PRKD2, LOC100130301, TRABD, MED31, C19orf47, CMTM3, SHANK2, IGFBP7, PLA2G4A, HERPUD1, NAALAD2, NFKBID, YWHAZ, ACYP2,
OPLAH, PTS, CBLN1, TMX4, MOGS, SLC4A4, RGS7, PARP10, TBC1D8B, SMPDL3B, ZSWIM8, DUS1L, ENTPD3, THG1L, CNBD2, MLEC, ZIC1, ANK1, ZNF473, BPHL, GAB3, PPM1J, ALOX5, DBP, TNNI3,
PLEK2, CBY3, VCAM1, CACNB2, CD164L2, SASH1, IZUMO3, FSHB, KCNJ16, AGFG2, FBXO21, EID3, NUTF2, EGFL8, NDUFB2, LPIN1, TMEM45B, MCAT, STK32A, CAND2, ARRDC1, TMPRSS6, CIAO1, GPR149, MED12L,
ENPP5, NUP43, SHOC1, MRPL35, POU2AF1, TYW1, CYP4A11, BTN1A1, IFNG, MEOX1, LIAT1, ATP1B2, INTS8, FMOD, ABCG8, ADAMTS19, CYTL1, ZMAT1, GJA5, HAPLN2, KIF23, TFB1M, FAIM, APEH, FNDC3A,
BTD, KLHDC8B, ZNF616, C1orf35, CAVIN2, ANGPTL1, CD8B, TAS2R1, PRKCSH, MRPL47, CPTP, IL7, CLEC12B, VAT1L, SEC11C, TRAPPC3, STPG3, RAB3IL1, SDHAF3, MEF2B, OR4D5, C4orf50, EFEMP1, IGSF23, TMIGD1,
ALDOC, DAZ2, GUCY2F, CCT5, NXNL2, MAPRE3, PHYH, ICAM2, SIGMAR1, LAPTM4A, TRIM26, ZBP1, GALE, BTNL2, RORA, OTOG, PARP16, GNAS, HEMK1, MFRP, DRAM2, TGM6, RCL1, TRAPPC12, MLLT1,
SYCE3, RP1L1, C3, PAPPA2, LRRC49, INVS, SDC4, ASPNAT, ZZEF1, ZNF358, ADAM2, STMN4, ANKRD6, DDO, SAMM50, ZKSCAN2, GJD3, NTNG1, LRRK1, EPHB4, LOC102723903, GSK3B, CHLSN, USP51, PIGC,
CFAP276, EHD4, HES6, GABBR1, CADPS, JSRP1, RPL4, MID1IP1, COQ6, LRRC32, PLEKHF2, PLCD4, PUDP, SOCS6, ADA, TMT1B, PACRGL, C11orf97, TSLIG3C, MCRIP2, ACE, COPB2, MFAP5, PEX16, OGFOD3,
CCDC22, FRS2, LRRC66, ZDHHC20, VWA3B, ANKRD23

Gene set: Infralimbic area, layer 6b
